Organism: Homo sapiens
Source: Enrichr library ChEA 2022
Set type: target genes near binding peaks of a transcription factor in ChIP experiments
Resource: https://maayanlab.cloud/chea3/

Genes (381):
AATF, ABCA7, ACER1, ACOX1, ACSM1, ADAM23, ADORA3, ADPGK, ADRA2C, AGK, ALG10B, ALOX12B, ALOXE3, ANKFN1, ANKRD53, AOX1, API5, AQP12A, ARHGEF15, ARL8B, ARPC1B, ASRGL1, ASXL3, ATAD2B, ATG16L2,
ATG5, ATXN1, AUH, AUTS2, B3GNT3, B3GNT4, B3GNT7, B4GALT2, BCAR3, BCAS3, BEND3, BIN3, BMP8B, BRIP1, BTN2A2, BTN3A1, BTN3A2, CAMK2D, CAND1, CAPRIN1, CASP10, CCDC149, CD163, CD74, CD81,
CDC25A, CDC42BPB, CDC42BPG, CDK11B, CDK6, CDK8, CEACAM21, CHAF1A, CHCHD7, CITED2, CLEC14A, CLEC4E, CLVS1, CMKLR1, CMTM2, CMTM3, COG6, COL16A1, COL6A6, COMMD3, COQ2, CPXCR1, CRP, CSNK1G1, CTNNA3,
CWC27, DCP1A, DCST2, DENND1C, DENND5A, DHTKD1, DIO2, DMRT1, DNAJB13, DPEP3, DPF2, DPP9, DPYSL5, DUSP16, DUSP22, DUX4, DYNLRB2, ECHDC3, EEF2K, EHD1, ELOVL5, EPHA10, EPOR, EPPK1, EPS8L3,
ERBB3, ESCO1, FAM156B, FAM181B, FAM76A, FBXL15, FBXO38, FCGR2C, FCRL6, FLCN, FMOD, FOXF1, FOXN3, FRAS1, FRMD6, FSCB, FUT2, GADD45GIP1, GAL, GAPDH, GFM1, GHRL, GNA15, GNB3, GNG7,
GNPTG, GOLGA6L10, GOLGA6L6, GPC6, GPR132, GPR37L1, GREM1, GUCY2C, HECW2, HEG1, HELT, HERC4, HES7, HLF, HMGA2, HOMEZ, HOXB1, HRNR, HS3ST6, HSD3B7, ICAM1, IKBKB, IL12RB1, IL22RA2, INF2,
IRF1, IRF2, IRF7, IRS4, IRX4, IRX6, ISCU, ITGAL, ITPKB, IVL, JRK, KALRN, KCNH1, KCNJ14, KCNMA1, KDM2B, KDM5B, KIAA0586, KIAA1671, KLF2, KRI1, KRT6C, KRTAP17-1, L3MBTL2, LACTB,
LILRA2, LILRB2, LMX1B, LPP, LRP4, LY96, LYN, MANBA, MAP1S, MAPK13, MAPRE3, MBOAT7, MDFI, MKKS, MLN, MMP24, MSI2, MTA1, MTCH1, MUC16, MYO19, MYO9B, MYOM3, N4BP1, NAA30,
NAB1, NAT8, NFE2L1, NFIC, NOG, NPNT, NPPA, NPR2, NR2E3, NSA2, NUS1, OR10A3, OR10H4, OR10J1, OR2AT4, OR2B2, OR2B6, OR2V2, OR4Q3, OR5AN1, OSBP, OSTC, P2RY14, PAPOLG, PAQR7,
PAX8, PBK, PDCL3, PDPK1, PDS5A, PDXP, PEX5L, PGAP1, PHKG2, PI4KA, PIGO, PIGQ, PIGV, PKN2, PLD4, PLEKHM2, PLGLB1, PLVAP, POLA2, POLR2A, POP7, POTEH, PPP3R1, PRSS16, PSMF1,
PTGS1, PTPRT, PTTG2, PTX3, QTRT1, RAB24, RASD2, RASGRF1, RASSF1, RBM17, RBM43, RBX1, RCC1, REEP3, RELT, REXO1, RHBDD2, RILP, RNASE11, RNASEH1, RNASEH2A, RNF220, ROR2, RPS15A, RPS6,
RRM1, RSL1D1, RSRC1, RTN4, RTP3, RUMY4, RUVBL2, RYBP, S100A2, S100A6, S100A7A, S1PR5, SACM1L, SCG2, SCGB1A1, SCGB1D4, SCN8A, SEC22B, SEMA3B, SEMA6D, SERPINB9, SETX, SGCG, SHE, SIT1,
SLC2A4RG, SLC39A9, SLC43A1, SLC4A5, SLC75A1, SLCO3A1, SLMAP, SMARCE1, SNRNP35, SOD1, SOD3, SPDYE1, SPPL3, SPSB1, SRRM4, SSH2, ST3GAL3, STX18, SUMF1, TAB1, TAF11, TAOK1, TARP, TBX2, TFCP2L1,
TGFB1, TGM6, THEM4, THRAP3, TJAP1, TMCC3, TMCO5A, TMEM108, TMEM170B, TMEM218, TMEM53, TMIGD2, TNFAIP3, TNFRSF25, TNFSF12, TNFSF9, TRIM66, TRPC1, TRPS1, TSLIG3B, TSPAN16, TTLL11, TULP4, UBE2E1, UNC13C,
UROC1, UTRN, UVRAG, VAMP2, VEGFA, VPREB1, VSIG8, VSTM2L, VWA3A, WDR18, WDR36, WDR87, WFIKKN1, WSB1, WWC3, XPO6, XRCC5, ZBTB7B, ZNF114, ZNF225, ZNF277, ZNF280A, ZNF37A, ZNF385A, ZNF528,
ZNF534, ZNF564, ZNF695, ZNF71, ZNF74, ZNF835

Gene list: VDR 20736230 ChIP-Seq LYMPHOBLASTOID Human
Study: PMID:20736230
